# RNA catabolic process (GO:0006401)

Organism: Danio rerio
Source: FishEnrichr library GO Biological Process 2018
Set type: genes annotated to a Gene Ontology biological process

Genes (22):
cnot7, dna2, ago3b, mtrex, fen1, rnaseh2a, dis3, dis3l2, rnaset2l, snd1, cnot10, dcp2, zgc:110269, rnaseh1, supv3l1, mettl16, dis3l, tbp, skic2, mettl3, ythdf2, rnaset2
